# heparan-alpha-glucosaminide N-acetyltransferase activity

Organism: Homo sapiens
Source: Gene Ontology annotations
Aspect: molecular function
Evidence codes: IBA biological aspect of ancestor; IEA electronic annotation; TAS traceable author statement

Catalysis of the reaction: alpha-D-glucosaminyl-[heparan sulfate](n) + acetyl-CoA = N-acetyl-alpha-D-glucosaminyl-[heparan sulfate](n) + CoA + H+.

Genes annotated directly (1):
- HGSNAT (heparan-alpha-glucosaminide N-acetyltransferase): enables, TAS; IEA; IBA

Identifier: GO:0015019
Parent terms: is a N-acetyltransferase activity
